Organism: Mus musculus
Source: Enrichr library MGI Mammalian Phenotype 2017
Set type: genes associated with a phenotype

Genes (37):
- Acta1 (actin alpha 1, skeletal muscle)
- Akap13 (A kinase anchor protein 13)
- Bag3 (BCL2-associated athanogene 3)
- Bin1 (bridging integrator 1)
- Cacna1s (calcium channel, voltage-dependent, L type, alpha 1S subunit)
- Calr (calreticulin)
- Capn3 (calpain 3)
- Casq1 (calsequestrin 1)
- Cfl2 (cofilin 2, muscle)
- Cisd2 (CDGSH iron sulfur domain 2)
- Cxadr (coxsackie virus and adenovirus receptor)
- Daam1 (dishevelled associated activator of morphogenesis 1)
- Dmpk (dystrophia myotonica-protein kinase)
- Gaa (glucosidase, alpha, acid)
- Hdac2 (histone deacetylase 2)
- Itpa (inosine triphosphatase (nucleoside triphosphate pyrophosphatase))
- Klhl40 (kelch-like 40)
- Lmod2 (leiomodin 2 (cardiac))
- Lmod3 (leiomodin 3 (fetal))
- Mapt (microtubule-associated protein tau)
- Med30 (mediator complex subunit 30)
- Mir208a (microRNA 208a)
- Myh11 (myosin, heavy polypeptide 11, smooth muscle)
- Neb (nebulin)
- Rbm20 (RNA binding motif protein 20)
- Ryr1 (ryanodine receptor 1, skeletal muscle)
- Stac3 (SH3 and cysteine rich domain 3)
- Tcap (titin-cap)
- THUMPD3-AS1
- Tmod1 (tropomodulin 1)
- Tnni3 (troponin I, cardiac 3)
- Tnnt2 (troponin T2, cardiac)
- Trim54 (tripartite motif-containing 54)
- Ttn (titin)
- Vcp (valosin containing protein)
- Vegfa (vascular endothelial growth factor A)
- Xirp1 (xin actin-binding repeat containing 1)

Gene set: MP:0004090 abnormal sarcomere morphology
